PKP2 (Saccharomyces cerevisiae): relations recorded in curated interaction databases

PKP2 interacts with ALG6 (BioGRID) [PMID 16319894]; AZF1 (BioGRID) [PMID 16319894]; CCR4 (BioGRID) [PMID 29158339]; CWC25 (BioGRID) [PMID 16319894]; MGA1 (BioGRID) [PMID 16319894]; MTM1 (BioGRID) [PMID 16319894]; NAB2 (BioGRID) [PMID 19840948]; NCR1 (BioGRID) [PMID 16319894]; NMT1 (BioGRID) [PMID 16319894]; ORM1 (BioGRID) [PMID 16319894]; PKP1 (IntAct/BioGRID) [PMID 18180296, 20489023]; PTK2 (BioGRID) [PMID 16319894]; TPK1 (BioGRID) [PMID 16319894]; YIF1 (BioGRID) [PMID 16319894].